microRNA set: positive regulation of DNA methylation-dependent heterochromatin formation (GO:0090309)
Species: Mus musculus
Database: miEAA, GO Annotations indirect mature

microRNAs (36):
- mmu-miR-10a-5p
- mmu-miR-10b-5p
- mmu-miR-1192
- mmu-miR-1195
- mmu-miR-1199-5p
- mmu-miR-129-5p
- mmu-miR-139-5p
- mmu-miR-181a-5p
- mmu-miR-1896
- mmu-miR-24-3p
- mmu-miR-26a-5p
- mmu-miR-290a-5p
- mmu-miR-292a-5p
- mmu-miR-298-5p
- mmu-miR-3082-5p
- mmu-miR-3089-5p
- mmu-miR-339-5p
- mmu-miR-344-3p
- mmu-miR-344c-3p
- mmu-miR-363-5p
- mmu-miR-425-5p
- mmu-miR-451a
- mmu-miR-495-3p
- mmu-miR-511-5p
- mmu-miR-5135
- mmu-miR-546
- mmu-miR-665-3p
- mmu-miR-671-5p
- mmu-miR-706
- mmu-miR-709
- mmu-miR-759
- mmu-miR-7b-5p
- mmu-miR-804
- mmu-miR-876-5p
- mmu-miR-877-5p
- mmu-miR-9-5p
